Dronabinol
Homo sapiens, Harmonizome dataset CTD Gene-Chemical Interactions

Link: http://ctdbase.org/detail.go?type=chem&acc=D013759
Set type: chemical
Association: gene-chemical associations by manual literature curation
Measurement: association by literature curation

Genes (114):
GRIN2A, FGB, CALCA, ALK, STAT3, OPRL1, LDHB, TGFB1, CASP3, IFNG, BAD, HPCAL1, VPS29, FOSL1, CDKN1A, AKT1, JUND, NGF, PRL, GRIA1, TRPA1, CITED2, CSTB, ARHGDIA, PHB1,
CREB1, CDK1, GCK, SLC16A1, RASGRF1, EGR1, SEPTIN8, BDNF, OPRM1, CD80, PHGDH, CKB, IL6, PRKAA1, NUPR1, CLIC1, PGK1, NFKBIA, MMP2, RPS4X, COMT, GAPDH, ELK1, MAPK1, IL1B,
CCNA2, HSPA8, OXT, PARP1, TPD52L2, CNR1, DDAH1, E2F1, MAPK9, OPRD1, PKM, ENO1, GPX1, VEGFA, ALB, FOS, TRPV2, GRIN2B, TRIB3, GNAO1, STAT5A, BIRC5, MAPK8, WEE1, LXN,
RANBP1, NRG1, TIMP1, HSPA5, CNR2, KDR, IDO1, LHB, TPT1, IL4, SAMM50, COPS4, SLC11A2, HNRNPK, HNRNPF, NDUFS1, HTR3A, PRDX2, STAT1, HSPD1, MAPK3, FOSB, NONO, STAT6, CDKN2A,
CTSD, RAF1, IFNB1, FOSL2, TUBA1C, CRMP1, GNB5, PRKAA2, TH, PTGS2, CALB2, IL2, CDC25C, CBX1
